microRNA set: CCGGACA
Species: Homo sapiens
Database: miEAA, miRBase Seed family mature

microRNAs (1):
- hsa-miR-4442
